histone H3Q5ser reader activity
Rattus norvegicus, Gene Ontology annotations

A histone reader that recognizes a histone H3 serotonylated at glutamine 5.

Identifier: GO:0140004
Synonyms: H3Q5-serotonin histone reader activity
Parent terms: is a histone H3 reader activity
Aspect: molecular function
Evidence codes: ISO sequence orthology

Genes annotated directly (1):
- Wdr5 (WD repeat domain 5): enables, ISO
